Relations of Homo sapiens EDC3 in MSigDB transcription factor motif sets, through Pathway Commons

EDC3 has its expression controlled by GABPA; GABPB1; GABPB2.